# ZNF564 (zinc finger protein 564)

Organism: Homo sapiens
Source: ChEA3 tissue library, lymphatic
Content: genes co-expressed with the factor in samples of this tissue

Co-expressed genes (300):
UBE2L5, ZNF101P2, NBPF17P, RP11-428G5.4, CTD-2192J16.24, AP000721.4, CXorf58, U91328.2, TMPRSS12, RP5-935K16.2, RP11-314A15.2, CNN3P1, IGHV3-52, PABPC1P10, AC019070.1, TRAF6P1, HNRNPA1P12, IGHV3OR16-12, NCAPD2P1, SLC25A6P6, PTGES3P3, RP11-510I21.1, ZNF736P8Y, XXBAC-B562F10.12, ASZ1,
RP11-215G15.4, RP4-791C19.1, RP11-51L5.7, AC020983.5, SLC25A41, RNF5P1, AC016716.1, RP11-435F17.1, NRADDP, RP3-514P16.1, AC012066.1, AC007041.2, CH507-42P11.1, RP1-303A1.1, PMS2P11, RPS7P14, RP11-347H15.2, DDX10P2, DMRTC1, RP11-466F5.9, SPATA20P1, RPL23AP82, RP11-791G16.2, TAS2R64P, HSFX1,
EFCAB10, PCARE, RP11-680E19.1, CTB-52I2.4, EIF2S3B, AC008268.2, CTB-134H23.2, JPH4, GAPDHP1, KRT42P, CTD-2651B20.5, RPS11P6, RP5-994D16.12, RP5-994D16.11, RPL12P8, GRAMD4P3, FAM86B1, AP3B2, ARMC3, MBOAT4, CCDC38, SERBP1P5, STMND1, CIMAP1A, JKAMP,
MSNP1, GOLGA8S, UFSP1, AP002962.1, CDNF, BEND3, RP11-1348G14.1, RP11-729L2.2, FBXW4P1, RPS10P3, CFAP92, IGHV4-28, IGHV3-72, DNAAF6, FAM27E3, RPS4XP16, IGHV4-59, GAPDHP68, RP11-340I6.6, PIPSL, DMRTC1B, IL5RA, CTD-2583A14.10, LRRC4, AC018755.16,
BAGE2, CDC20P1, CA14, AMIGO3, KCNJ14, ZNF133, BNIP3P1, AC233755.1, RPL21P122, RP11-231C18.3, RP11-210K20.6, RNF39, NRL, SEPTIN7P2, KCNJ5-AS1, CHRNE, LRRC37A15P, MTCO3P22, RP5-828K20.1, UGT2A1, LURAP1, SKINT1L, RP11-134E15.2, FAM209A, FUNDC1,
CH17-60O17.5, RP11-463D19.2, CTNND2, RP11-52B19.10, RP11-613M10.9, FGF22, RP5-1028K7.3, CYP2W1, ANKRD20A11P, EXTL1, RFLNA, TRMT10A, CCDC81, RP11-542C16.2, TEFM, GPR88, FOXH1, HMGN2P15, PHOSPHO2, RP11-196G11.1, PPP1R42, AL023806.1, SYCP1, RP11-47G11.2, GRK4,
AFG1L, ZNF324, RP11-15G8.1, RP1-232L22__B.1, SPATA24, LTB4R2, ZIM3, SV2C, Z97634.3, TMEM108, DIAPH3, RHCE, VN1R1, WNT6, CDH15, IGHVII-20-3, CHGB, KIAA1958, IGHV1-58, NPR2, DMBT1L1, SRP68, YWHAZP3, GPATCH1, ABHD5,
TLR8, DUOX2, LRRC74BNL, C1orf56, SLC38A6, SLC9A9, RIMKLA, PCDH11X, PRMT3, ADORA1, RP11-226E21.4, FOXRED2, DZANK1, CTD-2554C21.1, MUC20P1, IGLC7, TUBB1, KRABD2, HMGN2P46, ETV2, LRIG2, UNC119B, ATP1A4, RPS7P11, MTND4P12,
TPH1, C12orf60, SPRY3, RP4-569D19.5, ITGA2B, GTF2IRD2P1, PDCD6IPP1, NEK5, GPATCH2L, SYNJ2BP, INSYN2B, CREB1, RPL7P21, EFCC1, ZNF641, CTD-2319I12.10, TMEM239, TMEM63C, FAM110B, GPR173, PTH1R, MAGED4, FUT9, SLC22A23, ZNF717,
ZNF321P, PIK3R4, COX6B2, IGKV3D-15, TRMT9B, CALML4, ZNF41, CFAP91, CHMP4C, HSPA1L, ZNF625, ZC3H11D, CLCN3P1, XKR5, CARD14, ZNF843, SPIC, CILK1, IHO1, TADA2B, STON1-GTF2A1L, GSG1, PDF, DELEC1, PRG3,
IGHV3-66, CEP19, CLCN6, ZNF813, RP11-211G3.2, HIBCH, TAFA2, IGHV4-61, ARSG, SOCS7, TNPO1P1, MYCBPAP, SIRT5, RP11-974F13.5, GPX1P1, CHRNA7, RNF175, RP4-701O16.5, MRPS12, ZNF844, CHP2, SLC16A5, DCAF1, IFNAR2, H2BC26,
CCDC27, ZNF969P, USP30, UFL1, SLC35E2A, CEP57L1, ZNF286B, IDE, WNT2B, ARL5C, ZKSCAN2, PPBP, RSBN1L, JMJD7, KCNH3, DPP9, MTCO1P25, DUSP19, ZNF254, LCOR, ZNF519, FXYD7, GABPA, TRIM7, EFL1
